Organism: Homo sapiens
Source: miEAA, miRWalk GO mature

microRNAs (246):
hsa-miR-362-3p, hsa-miR-129-5p, hsa-miR-105-5p, hsa-miR-877-3p, hsa-let-7g-5p, hsa-miR-1224-3p, hsa-miR-223-3p, hsa-miR-218-5p, hsa-miR-204-5p, hsa-miR-30a-5p, hsa-miR-652-3p, hsa-miR-143-3p, hsa-miR-191-5p, hsa-miR-183-5p, hsa-miR-500a-5p, hsa-miR-203a-3p, hsa-miR-320a-3p, hsa-miR-520g-3p, hsa-miR-361-5p, hsa-miR-330-5p, hsa-miR-380-5p, hsa-miR-133b, hsa-let-7e-5p, hsa-miR-147a, hsa-miR-92a-3p,
hsa-let-7d-5p, hsa-miR-146b-5p, hsa-miR-661, hsa-miR-542-5p, hsa-miR-25-3p, hsa-miR-449a, hsa-miR-155-3p, hsa-miR-199b-5p, hsa-miR-324-5p, hsa-miR-148b-5p, hsa-miR-608, hsa-miR-200c-3p, hsa-miR-92b-3p, hsa-miR-769-5p, hsa-miR-375-3p, hsa-let-7f-5p, hsa-miR-99b-5p, hsa-miR-10a-5p, hsa-miR-193a-5p, hsa-miR-1-3p, hsa-miR-590-3p, hsa-miR-346, hsa-miR-99b-3p, hsa-miR-101-3p, hsa-miR-542-3p,
hsa-miR-296-3p, hsa-miR-106b-5p, hsa-miR-505-3p, hsa-miR-876-3p, hsa-miR-9-3p, hsa-miR-31-5p, hsa-miR-22-3p, hsa-miR-99a-5p, hsa-miR-499a-5p, hsa-miR-3679-3p, hsa-miR-519c-3p, hsa-miR-615-3p, hsa-miR-153-3p, hsa-miR-151a-3p, hsa-miR-124-3p, hsa-miR-181d-5p, hsa-miR-562, hsa-miR-425-3p, hsa-miR-331-3p, hsa-miR-93-3p, hsa-miR-548d-3p, hsa-miR-582-5p, hsa-miR-550a-3p, hsa-miR-1303, hsa-miR-372-3p,
hsa-miR-425-5p, hsa-miR-148b-3p, hsa-miR-199a-5p, hsa-miR-941, hsa-miR-612, hsa-miR-103a-3p, hsa-miR-155-5p, hsa-miR-222-3p, hsa-miR-29a-3p, hsa-miR-148a-3p, hsa-miR-26b-5p, hsa-miR-133a-3p, hsa-miR-150-5p, hsa-miR-19b-3p, hsa-miR-19a-3p, hsa-miR-505-5p, hsa-miR-330-3p, hsa-miR-33a-5p, hsa-miR-328-3p, hsa-miR-339-5p, hsa-miR-421, hsa-mir-491, hsa-miR-192-5p, hsa-miR-449b-5p, hsa-miR-30c-5p,
hsa-miR-503-5p, hsa-miR-760, hsa-miR-1285-3p, hsa-miR-15a-5p, hsa-miR-23a-5p, hsa-miR-494-3p, hsa-miR-629-5p, hsa-miR-125a-5p, hsa-miR-93-5p, hsa-miR-106b-3p, hsa-miR-21-5p, hsa-miR-423-3p, hsa-miR-342-3p, hsa-miR-296-5p, hsa-miR-451a, hsa-miR-484, hsa-miR-613, hsa-miR-135a-5p, hsa-miR-744-5p, hsa-miR-31-3p, hsa-miR-1180-3p, hsa-miR-630, hsa-miR-15b-5p, hsa-miR-136-5p, hsa-let-7b-5p,
hsa-miR-186-5p, hsa-miR-32-5p, hsa-miR-145-5p, hsa-miR-182-5p, hsa-miR-193a-3p, hsa-miR-130b-3p, hsa-miR-802, hsa-miR-30b-5p, hsa-mir-31, hsa-miR-194-5p, hsa-miR-193b-3p, hsa-miR-197-3p, hsa-miR-605-5p, hsa-miR-141-3p, hsa-miR-485-5p, hsa-miR-373-3p, hsa-miR-633, hsa-miR-495-3p, hsa-miR-1236-3p, hsa-miR-30a-3p, hsa-miR-34a-5p, hsa-miR-26a-5p, hsa-miR-3176, hsa-miR-424-5p, hsa-miR-128-3p,
hsa-miR-324-3p, hsa-miR-122-5p, hsa-miR-335-5p, hsa-miR-340-5p, hsa-miR-892b, hsa-miR-126-3p, hsa-miR-146a-5p, hsa-miR-210-3p, hsa-miR-34c-5p, hsa-miR-1301-3p, hsa-miR-449c-5p, hsa-miR-9-5p, hsa-miR-196b-5p, hsa-miR-365a-3p, hsa-let-7a-5p, hsa-miR-221-3p, hsa-miR-16-5p, hsa-miR-146b-3p, hsa-miR-199a-3p, hsa-miR-378a-5p, hsa-miR-455-3p, hsa-miR-96-5p, hsa-miR-196a-5p, hsa-miR-7-5p, hsa-miR-625-5p,
hsa-miR-10b-5p, hsa-miR-20b-5p, hsa-miR-302d-3p, hsa-miR-23b-3p, hsa-miR-518a-5p, hsa-miR-100-5p, hsa-miR-1292-5p, hsa-miR-140-5p, hsa-let-7c, hsa-miR-935, hsa-miR-34b-3p, hsa-miR-181a-5p, hsa-miR-206, hsa-miR-489-3p, hsa-miR-181c-5p, hsa-miR-24-3p, hsa-miR-1226-3p, hsa-miR-29b-3p, hsa-miR-214-3p, hsa-miR-301b-3p, hsa-miR-512-5p, hsa-miR-195-5p, hsa-miR-18a-5p, hsa-miR-326, hsa-miR-132-3p,
hsa-miR-125b-5p, hsa-miR-138-5p, hsa-miR-504-5p, hsa-miR-320b, hsa-miR-106a-5p, hsa-miR-1229-3p, hsa-miR-429, hsa-miR-17-5p, hsa-miR-142-3p, hsa-miR-29c-3p, hsa-miR-520h, hsa-miR-30d-5p, hsa-miR-423-5p, hsa-miR-18a-3p, hsa-miR-548b-3p, hsa-miR-491-5p, hsa-miR-92b-5p, hsa-let-7c-5p, hsa-miR-17-3p, hsa-miR-211-5p, hsa-let-7e, hsa-miR-708-5p, hsa-miR-3140-3p, hsa-miR-134-5p, hsa-miR-149-5p,
hsa-miR-24-2-5p, hsa-miR-34b-5p, hsa-miR-769-3p, hsa-miR-185-5p, hsa-miR-215-5p, hsa-miR-454-3p, hsa-miR-98-5p, hsa-miR-200b-3p, hsa-miR-20a-5p, hsa-miR-107, hsa-miR-23a-3p, hsa-miR-559, hsa-miR-383-5p, hsa-miR-130a-3p, hsa-miR-27a-3p, hsa-miR-205-5p, hsa-miR-877-5p, hsa-miR-378a-3p, hsa-miR-598-3p, hsa-miR-485-3p, hsa-miR-181b-5p

microRNA set: GO0046982 protein heterodimerization activity
